Set: sterol metabolic process (GO:0016125)
Species: Caenorhabditis elegans
Database: WormEnrichr library GO Biological Process AutoRIF
Set type: genes linked to the term through PubMed papers that mention both

Genes (33):
- ptr-6 (SSD domain-containing protein)
- ncr-1 (NPC intracellular cholesterol transporter 1 homolog 1)
- crh-1 (CREB homolog crh-1)
- mev-1 (Succinate dehydrogenase cytochrome b560 subunit, mitochondrial)
- ptr-23 (SSD domain-containing protein)
- gst-4 (Glutathione S-transferase 4)
- cmk-1 (Calcium/calmodulin-dependent protein kinase type 1)
- daf-22 (Non-specific lipid-transfer protein-like 2)
- hsp-70 (Heat shock protein 70)
- sod-3 (Superoxide dismutase)
- mdt-15 (Mediator of RNA polymerase II transcription subunit 15)
- ins-1 (Insulin-like peptide INSL5)
- xbp-1 (X-box-binding protein 1)
- hosl-1 (Hormone-sensitive lipase)
- daf-7 (Dauer larva development regulatory growth factor daf-7)
- flp-6 (QQDSEVEREMM)
- daf-2 (Insulin-like receptor subunit beta;Protein kinase domain-containing protein;receptor protein-tyrosine kinase)
- ptr-15 (SSD domain-containing protein)
- nhr-49 (NR LBD domain-containing protein;Nuclear hormone receptor family member nhr-49)
- daf-16 (Forkhead box protein O)
- ins-7 (Insulin-like peptide 7;putative insulin-like peptide beta-type 4)
- daf-9 (3-ketosteroid oxygenase;Cytochrome P450)
- chup-1 (Cholesterol uptake protein 1)
- arf-1 (ADP-ribosylation factor 1-like 2)
- mboa-1 (O-acyltransferase)
- skn-1 (BZIP domain-containing protein;Protein skinhead-1)
- daf-12 (Nuclear hormone receptor HR3;Nuclear hormone receptor family member daf-12)
- aak-2 (5'-AMP-activated protein kinase catalytic subunit alpha-2)
- eat-2 (Neuronal acetylcholine receptor subunit eat-2)
- fasn-1 (Fatty acid synthase)
- mxl-3 (Protein mxl-3)
- tub-1 (Tubby protein homolog 1)
- sbp-1 (Processed sterol regulatory element binding protein sbp-1)
